Gene list: Colles' fracture
Species: Homo sapiens
Database: Enrichr library PheWeb 2019
Set type: genes mapped to variants associated with a trait
Resource: http://pheweb.sph.umich.edu/

Genes (16):
ADAMTS19 ERC1 LINC01551 TVP23A OSBPL10 NCKAP1 CTNNA1 CYLC2 RAB28 SEZ6L SORCS2 XKR6 CRPPA RNF144A BPI DPP6
